# 462 min post first-cleavage Ce

Organism: Caenorhabditis elegans
Source: WormBase development annotations

The time period encompassing the 462nd minute post first cleavage at 20 Centigrade with respect to Sulston's lineage tree.

Genes expressed at this stage: WBPaper00040986 (56):
alr-1 ama-1 attf-4 C25D7.10 C50F7.5 cdc-5L ceh-16 ceh-21 ceh-41 ceh-43 ceh-6 cep-1 cnd-1 dhhc-10 die-1 dsl-1 egl-27 egl-5 elt-1 elt-6 eor-1 F21D5.9 fkh-4 gadr-1 ges-1
glp-1 lin-26 lin-39 lsy-27 mab-5 madf-10 mnm-2 moe-3 myrf-2 nfyb-1 nhr-171 nhr-23 nhr-25 nhr-49 nhr-68 nhr-69 pal-1 pgp-3 pha-4 R144.3 rad-54.L2 rbm-26 saeg-2 sdz-28 sup-37
swsn-7 tbx-8 tps-2 ttx-3 unc-130 zip-8

Identifier: WBls:0000573
Parent terms: is a occurrent; is a C. elegans life stage occurring during 2-fold embryo; part of 2-fold embryo Ce
